Gene list: mir1792
Species: Homo sapiens
Database: Harmonizome dataset GeneRIF Biological Term Annotations
Set type: biological term
Association: gene-biological term associations from literature-supported statements describing functions of genes
Measurement: association by literature curation

Genes (47):
- ALK (ALK receptor tyrosine kinase)
- BCL2 (BCL2 apoptosis regulator)
- BCL2L11 (BCL2 like 11)
- BMPR2 (bone morphogenetic protein receptor type 2)
- CCN2 (cellular communication network factor 2)
- CD40LG (CD40 ligand)
- CDKN1A (cyclin dependent kinase inhibitor 1A)
- CYP19A1 (cytochrome P450 family 19 subfamily A member 1)
- DKK3 (dickkopf Wnt signaling pathway inhibitor 3)
- E2F1 (E2F transcription factor 1)
- E2F2 (E2F transcription factor 2)
- E2F3 (E2F transcription factor 3)
- ESR1 (estrogen receptor 1)
- FAS (Fas cell surface death receptor)
- GCM1 (GCM transcription factor 1)
- HDAC9 (histone deacetylase 9)
- HIF1A (hypoxia inducible factor 1 subunit alpha)
- KDR (kinase insert domain receptor)
- MAPK14 (mitogen-activated protein kinase 14)
- MIR106A (microRNA 106a)
- MIR125B1 (microRNA 125b-1)
- MIR15A (microRNA 15a)
- MIR16-1 (microRNA 16-1)
- MIR17 (microRNA 17)
- MIR17HG (miR-17-92a-1 cluster host gene)
- MIR18A (microRNA 18a)
- MIR19A (microRNA 19a)
- MIR19B1 (microRNA 19b-1)
- MIR19B2 (microRNA 19b-2)
- MIR20A (microRNA 20a)
- MIR21 (microRNA 21)
- MIR25 (microRNA 25)
- MIR363 (microRNA 363)
- MIR92A1 (microRNA 92a-1)
- MIR99A (microRNA 99a)
- MIRLET7C (microRNA let-7c)
- MYC (MYC proto-oncogene, bHLH transcription factor)
- MYCN (MYCN proto-oncogene, bHLH transcription factor)
- PITX2 (paired like homeodomain 2)
- PTPRO (protein tyrosine phosphatase receptor type O)
- RB1 (RB transcriptional corepressor 1)
- SPI1 (Spi-1 proto-oncogene)
- STAT3 (signal transducer and activator of transcription 3)
- THBS1 (thrombospondin 1)
- TNF (tumor necrosis factor)
- TP53 (tumor protein p53)
- ZNF512B (zinc finger protein 512B)
